Organism: Schizosaccharomyces pombe
Source: Gene Ontology annotations
Aspect: molecular function
Evidence codes: IDA direct assay; NAS non-traceable author statement

Genes annotated directly (1):
- mat1-Mc (M-specific transcription factor Mc): enables, IDA PMID:8227043

Complexes and other annotated entities (1):
- General transcription factor TFIIIB complex: enables, NAS PMID:12682361

Further genes annotated to more specific terms (1):
- ste11 (DNA-binding transcription factor Ste11)

GO term: sequence-specific DNA binding, bending
The activity of binding selectively and non-covalently to DNA in a sequence-specific manner and distorting the original structure of DNA, typically a straight helix, into a bend, or increasing the bend if the original structure was intrinsically bent due to its sequence.
Identifier: GO:0044374
Synonyms: DNA bending involving sequence-specific DNA binding
Parent terms: is a DNA binding, bending; is a sequence-specific double-stranded DNA binding
Child terms with annotated genes: RNA polymerase II cis-regulatory region sequence-specific DNA binding, bending (2)
